Organism: Saccharomyces cerevisiae S288C
Source: Gene Ontology annotations
Aspect: molecular function
Evidence codes: EXP inferred from experiment; IEA electronic annotation

Genes annotated directly (1):
- SFA1: enables, EXP PMID:7649298; IEA

GO term: S-(hydroxymethyl)glutathione dehydrogenase (NADP+) activity
Catalysis of the reaction: S-(hydroxymethyl)glutathione + NADP+ = S-formylglutathione + NADPH + H+.
Identifier: GO:0106321
Parent terms: is a S-(hydroxymethyl)glutathione dehydrogenase [NAD(P)+] activity
